GO term: telomeric repeat DNA binding
Species: Candida parapsilosis CDC317
Database: Gene Ontology annotations
Description: Any molecular function by which a gene product interacts selectively and non-covalently with a telomeric DNA repeat sequence.
Identifier: GO:0042162
Synonyms: telomeric repeat binding
Parent terms: is a sequence-specific DNA binding
Child terms with annotated genes: double-stranded telomeric DNA binding (1); single-stranded telomeric DNA binding (2)
Aspect: molecular function
Evidence codes: IEA electronic annotation

Genes annotated directly (1):
- CAS1 (ATP-dependent DNA helicase): enables, IEA

Further genes annotated to more specific terms (3):
- TEN1 (Ten1p)
- MTP1
- TBF1 (Tbf1p)
